# ZNF768 (zinc finger protein 768)

Organism: Homo sapiens
Source: ChIP-Atlas target genes
Method: ChIP-seq peaks within 1 kb of the transcription start site, averaged over public experiments; at most 1,000 genes are listed

Genes ranked by mean peak score (1000):
CYRIB, ITGB3BP, EFCAB7, CHST12, SEMA4B, DEPDC5, SLC38A10, SLC12A4, SLC2A1, MRPS5, IRF2BP1, KPNB1, ZCCHC14, CCDC69, SRXN1, ATP8B3, SPATA2, EIF4A3, PDE8A, CYB5R3, PLAUR, KHDRBS3, MTFP1, ZSWIM4, ALDH3B1,
NTAN1, VPS52, RPS18, TTYH3, ALDH1B1, MIER1, GGT1, SPATA17, GPATCH2, INPP5B, SIAH2, FCHO1, VWA8, POMGNT1, UBR4, DNAI4, ALKBH2, MRPL34, PRRT3, OAS2, SNUPN, CNP, SNPH, KIAA1671, GREB1,
C1QTNF6, SCRN1, SULT4A1, IPO9, MIIP, CNTNAP1, CCR10, THAP12, GVQW3, PEAK3, CNTRL, C5, KCNK15, SIRPA, AKNA, PYROXD2, CD83, DLGAP4, SLC1A6, CNN2, CX3CL1, DNMT3B, MYO18A, COL16A1, GAS2L1,
ACTA2, SYNE3, OSM, TIGD6, HMGXB3, GORASP2, TMC7, FXN, OPA3, XKR7, SYNPO, SNN, TYROBP, NDUFB4, P2RY6, CALR, DPP4, ACY3, ZDHHC24, ACTN3, SLC25A42, VIPAS39, AHSA1, DYM, HDAC11,
PLIN5, EML2, TRIOBP, SMIM11B, SMIM11, PDK1, HAUS7, DHRS3, BCL3, RAC2, SLC12A3, FBL, LCN8, BTBD6, BRF1, IQSEC3, GMFG, PHOSPHO1, PFAS, ZSWIM3, ACOT8, RIPOR1, MINK1, NYAP1, MARK4,
TNRC6B, DBR1, RILPL1, TPCN1, LRRC27, DRC10, HMGA1, TMEM54, PFKFB4, ALDH7A1, LRP10, TTF2, LARP1, MTRNR2L8, DGKE, C17orf67, PELATON, DOK4, FUS, CILK1, TMEM254, CRYBG2, FDXACB1, CCDC102A, CFAP68,
CEACAM1, KLHL17, SH3RF3, RAB7A, MMP28, PNPLA4, HTR5A, EED, APOBEC3H, TINAGL1, SERPINA1, MRPL21, IGHMBP2, PALM, ZNF391, ASXL1, NUDT8, TMEM37, E2F1, NDST2, IL21R, SIPA1L3, L3HYPDH, SRC, ANGPTL6,
NTSR2, SAFB2, SAFB, PCIF1, COMMD7, PRR5, SACK1G, NR1H2, ENOSF1, THUMPD2, RBM47, INPP5J, TESC, RFTN1, EPHX1, TIPE1, SLC13A3, CASP7, ZSWIM1, GTF2H2C, CLEC16A, INTS1, GTF2H2, PYGM, ACER1,
CPNE5, USP31, MRTFB, HOXA11, POLG, SLC24A3, SH2D3C, CAPS, CASTOR1, ZNF324, ARID5A, CAP1, OCIAD1, COPS7B, HSD17B1, ATPAF1, SPC24, CCN5, RPL5, STX6, ATG14, ERCC6, CLCNKB, MTFMT, SLC1A5,
RAB37, SMIM7, CACYBP, NAT8, ZNF581, CPLX2, ADPRHL1, USP35, KCTD21, SMARCD2, FGF8, NIPSNAP1, GTF2H2C_2, MTUS1, ZNF430, COQ8B, AK1, MCCC2, ADAMTSL2, CSK, PXK, SERPINH1, HSPG2, ELK4, MARF1,
PRSS53, F5, SERPINF2, ZBTB38, CTBS, CNTFR, NAPEPLD, FAM227B, DTWD1, CD19, ZC3H12D, FN1, ITGA3, ITPKC, DNAJB8, PDE4C, POLRMT, AZU1, SNX21, ASPHD2, SNAP25, GTF3C2, MYBPH, LRRD1, ACBD6,
ZAP70, ATAD1, GLRA1, CSNK1E, SNCG, GTF3C3, SLC2A6, CSNK2A2, CHGB, CIBAR2, APOE, CELSR3, PEX3, ADAT2, TMEM92, TMEM62, STX16, EPHA10, TMEM186, PMM2, CCDC110, NT5M, NKAIN1, UNC119, REPIN1,
STK16, GLB1L, MTRNR2L2, MATK, ECT2, ANXA6, SDCCAG8, SLC8B1, DOK7, MED23, NHLRC2, PTPRCAP, ICMT, PAH, SYT2, SUN2, PRKAG3, SLC29A1, MEOX1, ENG, WHRN, MB, FNDC4, PINX1, TCAP,
BIK, OVOL3, CD55, SERPINA4, RMDN2, SSUH2, MTR, TMEM14B, E2F2, JSRP1, CCDC6, CPPED1, GCKR, STAP2, PRMT1, BARHL1, UBE3B, L1CAM, BTF3L4, NMI, ZNF799, TMEM87A, GANC, KLK15, ATP6V1B2,
NPAS4, DPY19L4, NUF2, GARS1, VSTM2L, SULT2B1, ATAD2B, COMTD1, CLCNKA, PTS, C14orf119, ACIN1, MAPK8IP2, FXYD2, MED7, WIPF3, MIA2, RBPMS2, GOT2, CES1, SCRT1, TMEM242, APOL2, TMEM219, TM7SF3,
RSPO4, HMGN4, STX18, THNSL1, CCDC88A, DLC1, SREBF1, DCAF10, TEFM, MMRN2, PPA1, FGFR2, PGLYRP2, CIITA, TMEM183BP, SMARCA4, FRA10AC1, AURKAIP1, BHLHE23, MRPL44, LDAF1, TOB2, RAD54L2, GIPC1, DNAJC6,
CNOT6L, THAP4, ATG4B, CCNI2, SCFD1, TIGD1, EIF4E2, MYL2, MMP24, MCTP1, ABCC6, NSFL1C, NEMF, MLYCD, NRL, DCAF11, ANKRD46, SNRPB, CCDC61, PSMF1, SLC44A1, FTH1, WSCD2, TSEN15, ADA,
NR0B2, FAM110A, PARK7, COMT, CCDC92B, DEFB124, SSTR3, PRCP, PLEKHM3, DDIAS, CRLF3, RUSF1, KPTN, LITAF, B4GALT7, GRHPR, APC, PRMT9, TMC8, TCIRG1, SLC44A2, HECTD1, ALDH5A1, REX1BD, TRMT61A,
METTL9, PHACTR3, ABLIM3, DCP1A, DDX1, MRPL39, CLEC4G, PSMD3, ELMO1, SPOCK2, TADA2B, KDSR, CFAP184, DTD2, MTF2, VAMP5, NPPB, PDE11A, PPM1L, DMAP1, ORAI1, GCFC2, TTC27, SPAG16, PHF19,
POLR2J3, ISOC2, NDUFS7, MAP4K2, KCNG4, SH3PXD2B, LLGL2, KLHL27, DRG2, CSNK1G3, GNPNAT1, INTS12, GSTCD, SGTA, SLC25A21, CREM, CDK5RAP1, QTGAL, SLC35A3, PLEKHG1, TMEM44, SLC24A1, OPA1, INTS14, EIF2D,
TMEM14A, RPL37, WDFY1, MRPL40, HIRA, MAP2K4, GPHRB, EMILIN1, HSBP1, TBC1D22A, CCZ1B, ACOX3, ARHGAP27, NME1-NME2, NME1, USPL1, SDC3, HMGB1, ZNF737, TMEM41A, EXD1, CHP1, GPNMB, UGT1A1, RUVBL1,
EEFSEC, MANBA, TIMP1, C17orf75, SYTL2, STRA6, AGK, CUTC, COX15, PDE6D, AAR2, ZNF341, VRK2, PPP2R5D, MAPKAP1, EAPP, TRIP4, UNC80, ZNF770, COMMD2, NOMO2, SMIM20, FYRD1, PLGRKT, INSM2,
BDKRB2, IPPK, C1QTNF5, IER3, FLOT1, EDN2, TPM4, DOCK8, GAMT, TMED7-TICAM2, TMED7, ZMPSTE24, RAB3IL1, BFSP1, SRRM3, TTC23L, P2RY8, STX11, TRDMT1, MRPS31, KCNK12, ZNF165, TMEM14C, IMPDH2, SCAND1,
SFTA2, GRN, MIPOL1, DHRS7, JOSD2, RTTN, TMCO4, TBC1D5, LRRC59, SERPINB10, ZNF749, TM4SF5, GDAP1L1, MYO9B, HAUS8, H4C15, H4C14, TOP3B, SF3A3, ECHDC1, SNX5, MGME1, NOC3L, PRF1, RAB11FIP4,
GZF1, NDUFC2-KCTD14, NDUFC2, CLTB, POLR3E, POC1A, HIF1A, CKLF-CMTM1, CKLF, SAR1B, GAL3ST1, FGD2, ITGAX, CCDC50, PEX5, AP3S2, STARD4, NAGLU, H3C2, MT1E, LHFPL5, LONP1, CATSPERD, HES3, NCEH1,
CRYM, ZC3H6, SP110, HSD3B7, ZKSCAN4, PHYH, MAGI3, KANSL3, ZKSCAN3, WTAP, SOD2, NOL7, SMC5, SRSF6, H1-4, PDIA6, HACD3, TARS3, CCDC134, HYKK, CPNE9, NHLRC1, JMJD1C, MRPL58, CFL2,
AGT, HVCN1, SLC39A3, CASP10, MRPS35, FAM133B, ERCC6L2, SART1, PHF14, NANOS2, CD38, BMS1, TBC1D19, MARCHF4, NAE1, CDH5, PDLIM7, NMNAT1, LZIC, TUBGCP3, HPCA, ANXA2R, SPTSSA, NOMO3, UTS2B,
HEATR5A, PET117, KAT14, HECTD4, ZNF443, SAMD11, EIF4E3, RAB9A, NAA20, TTC12, USP30, RNF6, RBM28, NSD2, PPIL1, YTHDF2, SSBP1, PCBP2, CLEC19A, ASB2, STRN3, AP4S1, NABP1, KLK10, HSD17B2,
ANKEF1, SCD, HIP1, ZC3HAV1, TDRD7, SLC7A6OS, PRMT7, CNTN2, WDR74, SLX4IP, NINL, ARL11, CASKIN2, SLC35B1, TSPAN10, SLC12A5, NPLOC4, RPL37A, RALGDS, ZSCAN22, MBP, ZNF808, CLTC, CCNA2, HDDC2,
ATP5MC2, LTN1, ACSL3, MTHFS, ACOT6, SLC25A10, DTX2, ZNF337, UQCC6, IGDCC3, ZNF600, PSD4, TACO1, H4C12, ATR, SGF29, IL1RAP, MICU2, ATOX1, UPP1, LRRC37A3, TTC4, ANKAR, H4C11, ABRAXAS2,
NET1, GCA, ICAM4, XYLB, ZBTB20, KIZ, YJU2B, FAM228B, TES, GPT, CALM1, PARPBP, NUP37, UGGT1, HMGN1, EFCAB13, PPIL3, NIF3L1, ZBTB45, OTUD3, CHRNB2, BRMS1L, ZNF124, ZBTB47, TMEM106B,
ARHGAP45, KIF3B, SLX9, ZNF48, RBM45, HSPD1, PCNA, GOPC, ZNF708, SRSF10, KIAA1958, SMIM29, POLR2C, TMEM222, GOSR2, ZSCAN30, PLCD3, MANBAL, ACBD4, HEXB, COX6B1, SSB, CFAP298-TCP10L, CFAP298, CIAO2A,
DHRS13, DYNLT2, ERMARD, AARS2, ZSCAN9, DUS1L, TSLIG3B, COPS8, WDFY3, DHRS4L2, TDP2, ACOT13, H1-0, RABGGTA, NCOA5, LTV1, RPL6, PTPN11, GNAT2, AMPD2, TUFM, SH2B1, ERCC4, TMPRSS13, SNX17,
IL6R, EIF2B4, ZNF706, NDUFAF1, NDUFS3, KBTBD4, TXN2, SLC25A1, PRADC1, CCT7, ANK1, IFT52, LOC645177, LINC02909, PELO, ITGA1, ITGA4, ANKRD36C, MRPL3, PCK2, IL7, ZNF425, ZNF398, PSMD14, SVOP,
ZNF580, PUS10, PEX13, CCDC93, HUS1, ZDHHC4, SEC13, ZNF473, VRK3, PPP1R16B, OSBPL2, LYPD6B, CDC27, FBXO31, ATP5F1E, DCPS, CYP4V2, PHYKPL, PRLR, MTIF2, STAT1, PGBD5, HAPSTR1, STK35, ZNF23,
EEA1, MAT2A, KLHL9, MMP15, SELENOT, XTBD1, ACKR3, MNAT1, HEMK2, STPG1, PIGH, NIPAL3, CAAP1, MFF, RSPH3, CYSTM1, SHISAL1, FBXO4, GSTA4, H3-3B, RAPH1, TOB1, ANKRD40, MRPL48, NBN,
YBEY, S100A13, S100A1, NFKBIZ, MCM3AP, ZKSCAN2, RGPD6, RGPD5, PRMT5, FGFBP3, SEC23A, TVP23B, NT5DC1, SCNN1G, RRP1B, HSF2BP, HDAC2, NOXA1, DNAJC10, AGL, FAM234B, DNAJC11, NEDD9, CAND2, PGAP2,
IFT56, SRSF1, NOMO1, PEX39, CIMAP1D, TTPAL, TMEM230, SDHAF3, H1-2, REM1, PRKCG, MYBPC3, ETV6, BICDL1, NDUFAB1, GEMIN7, ZKSCAN8, OTUD7B, LYN, LDHA, SRP54, LIMS1, ITGAV, H3C3, CTNNB1,
SGK2, NFKBIA, ACYP2, SCARB1, PYURF, PIGY, HERC3, MMAA, ADGRG1, SARAF, SULT1A1, OGDHL, APOB, ST6GALNAC6, ICE2, CCDC154, LATS1, SAYSD1, ST3GAL5, SUPT3H, RCOR3, H2AZ2, PTPN2, MTG1, ARHGEF12,
STAU2, USP40, RPS20, PRKRA, PJVK, PHF3, EPHX2, DRAM2, CEPT1, ACTR5, RPS15A, HMMR, STEAP1, POFUT1, PLAGL2, H2BC17, H2AC17, TNPO3, FBXO22, FDXR, WFIKKN2, TMPRSS6, PYGB, PCTP, ZNF83
